PMC6668540 F2
Homo sapiens, Enrichr library PFOCR Pathways 2023

Study: PMC6668540
Set type: genes read from a pathway figure of a published paper
Resource: https://pfocr.wikipathways.org/

Genes (15):
IL27, IL6, IRAK4, IRF3, IRF7, TAB2, TLR10, TLR3, TLR4, TLR5, TLR7, TLR8, TLR9, TNF, TRAF6
